Organism: Rattus norvegicus
Source: Alliance of Genome Resources disease annotations
Evidence codes: IEA electronic annotation

Associated genes (1):
- Ercc1 (ERCC excision repair 1, endonuclease non-catalytic subunit): implicated via orthology, IEA based on ERCC1 (Hsa)

Disease: cerebrooculofacioskeletal syndrome 4
A cerebrooculofacioskeletal syndrome that has material basis in homozygous or compound heterozygous mutation in the ERCC1 gene on chromosome 19q13.
Identifier: DOID:0080914
Synonyms: COFS4; ERCC1-related condition; ERCC1-RELATED DISORDERS
Parent terms: is a cerebrooculofacioskeletal syndrome; is a arthrogryposis multiplex congenita; is a intellectual disability; is a cataract; is a Craniofacial Abnormalities
